Organism: Homo sapiens
Source: Harmonizome dataset Biocarta Pathways
Set type: pathway
Association: protein-pathway associations from curated pathways
Measurement: association by literature curation

Genes (17):
- GRB2 (growth factor receptor bound protein 2)
- EGF (epidermal growth factor)
- SOS1 (SOS Ras/Rac guanine nucleotide exchange factor 1)
- RXRA (retinoid X receptor alpha)
- RARA (retinoic acid receptor alpha)
- THRA (thyroid hormone receptor alpha)
- THRB (thyroid hormone receptor beta)
- EGFR (epidermal growth factor receptor)
- SHC1 (SHC adaptor protein 1)
- RAC1 (Rac family small GTPase 1)
- MAP3K1 (mitogen-activated protein kinase kinase kinase 1)
- ZBTB16 (zinc finger and BTB domain containing 16)
- HRAS (HRas proto-oncogene, GTPase)
- MAP2K4 (mitogen-activated protein kinase kinase 4)
- NCOR2 (nuclear receptor corepressor 2)
- MAP2K1 (mitogen-activated protein kinase kinase 1)
- MAPK14 (mitogen-activated protein kinase 14)

Set: map kinase inactivation of smrt corepressor
Link: http://cgap.nci.nih.gov/Pathways/BioCarta/h_egfr_smrtePathway
